# Factor XIII, B Subunit, Deficiency Of

Organism: Rattus norvegicus
Source: Rat Genome Database disease ontology annotations
Evidence codes: ISO sequence orthology

Genes annotated directly (1):
- F13b (coagulation factor XIII B chain): ISO from CTD; ISO from OMIM; ISO from ClinVar PMID:14695539; 1 more

Identifier: DOID:9008281
Parent terms: is a factor XIII deficiency
